Organism: Homo sapiens
Source: Harmonizome dataset DisGeNET Gene-Disease Associations
Set type: disease
Association: gene-disease associations curated from genetic association studies
Measurement: genetic association by data aggregation from genome-wide association and other genetic association studies

Genes (237):
A2M, ABI3, ACE, ACHE, AFF1, AFM, AGER, AIF1, AKR7A2, ALDH1L1, ANK1, APOE, APP, AQP1, AQP4, ASAH1, ASH1L, ATG7, BACE1, BCHE, BCL2, BCL2L1, BCL7C, BDNF, BECN1,
BHLHE22, BIRC5, BMI1, BPIFA2, BRAP, BRCA2, C9orf72, CALB1, CAMK2A, CAPN1, CASP2, CASP3, CBLL2, CHCHD2, CHI3L1, CHMP2B, CHORDC1, CHP1, CHRFAM7A, CHRNA4, CIT, CLU, COMT, CSF1R, CSF2,
CST3, CTSB, CTSD, CYP2B6, CYP2D6, CYP2D7, DBH, DCTN4, DCX, DLD, DLG4, DNAJC13, DNMT1, DRD1, DRD2, DYRK1A, ECD, ECE1, ECE2, EDN1, EEF1A1, EIF4G1, ELF3, ELK1, ENO2,
EPHX2, F11, FABP3, FANCD2, FGFR3, FKBP1A, FOXO1, FUS, FYN, GAL, GBA1, GDF15, GFAP, GPR78, GRK2, GRK5, GRM5, GRN, GSN, GTF2H1, HSP90AA1, HSPA4, HTRA2, IGF1, IGF1R,
IGF2, IGF2R, IGFALS, IL6, IMPA1, INS, INSR, INSRR, ITGB2, KCNH4, KCNH8, KHDRBS1, KLK6, LAD1, LAMC2, LAMP2, LAPTM4B, LGALS3, LMTK2, LRP10, LRRK2, MAG, MAOB, MAP1A, MAP2,
MAPT, MASP1, MCIDAS, MINDY4, MMP9, MOAP1, MSMB, MT-CO2, MUL1, MYO5C, NANOS3, NBEAL1, NEFL, NEUROD6, NGF, NOS1, NOS2, NOS3, NOTCH3, NR4A2, NRGN, NTRK1, NTRK2, NUB1, NUP62,
OGA, PARK7, PDHA1, PECAM1, PHYHD1, PIK3R2, PINK1, PLA2G6, PLCG2, PLK2, PPARGC1A, PPIG, PRKN, PRNP, PRSS2, PSEN1, PSEN2, PSMB8, PSPH, PSPN, PTCRA, PTGS2, RAB39B, REG1A, REM1,
REST, RIDA, RMC1, RPH3A, RPS27A, S100B, SCARB2, SERPINA1, SERPINA3, SERPINB6, SESN3, SFN, SGTA, SLC17A7, SLC1A2, SLC6A2, SLC6A3, SLC6A4, SMG1, SMUG1, SNCA, SNCAIP, SNCB, SNCG, SOD1,
SOD2, SP1, SPP1, SQSTM1, STXBP3, SUCLA2, SUGT1, SYNM, SYNPO, TARDBP, TF, TFAM, TFEB, TGFB2, TH, TIGAR, TMEM230, TNF, TOMM40, TPO, TPPP, TPSG1, TRIM9, TSC2, TSHZ1,
TSPO, UBB, UBC, UCHL1, UCHL3, VCAM1, VEGFA, VGF, VPS13C, VSNL1, ZFPM1, ZFPM2

Gene list: Lewy Body Disease
Link: https://www.disgenet.org/browser/0/1/0/C0752347
